# multi-organism membrane budding

Organism: Homo sapiens
Source: Harmonizome dataset GO Biological Process Annotations 2015
Set type: biological process

A membrane budding which involves another organism. (Gene Ontology, GO_1902592)

Genes (14):
CHMP5, LRSAM1, VTA1, VPS4B, CHMP6, PDCD6IP, CHMP1B, VPS4A, CHMP4B, MITD1, TSG101, CHMP2A, CHMP2B, CHMP4A

Link: http://amigo.geneontology.org/amigo/term/GO:1902592
